Set: Fumaric aciduria
Species: Homo sapiens
Database: Enrichr library Rare Diseases AutoRIF Gene Lists
Set type: genes associated with a disease
Resource: https://amp.pharm.mssm.edu/geneshot/

Genes (10):
ABL1, BCR, FAU, FH, GALE, HEBP1, HIF1A, MAL, NFE2L2, SDHB
